microRNA set: Meningioma
Species: Homo sapiens
Database: miEAA, HMDD precursor

microRNAs (9):
- hsa-mir-137
- hsa-mir-21
- hsa-mir-107
- hsa-mir-29c
- hsa-mir-200a
- hsa-mir-335
- hsa-mir-190a
- hsa-mir-224
- hsa-mir-145
